microRNA set: positive regulation of membrane hyperpolarization (GO:1902632)
Species: Mus musculus
Database: miEAA, GO Annotations indirect mature

microRNAs (6):
mmu-miR-199a-5p mmu-miR-129-5p mmu-miR-5124a mmu-miR-1897-5p mmu-miR-541-5p mmu-miR-362-5p
